Chordoma
Homo sapiens, Orphanet rare diseases and associated genes

Chordomas are rare malignant tumors arising from embryonic remnants of the notochord in axial skeleton.

Identifier: ORPHA:178
Parent terms: is a Genetic bone tumor; is a Genetic neuroendocrine tumor; is a Neuroendocrine tumor with other location; is a Pituitary hormone deficiency of tumoral origin; is a Rare bone tumor

Associated genes (3):
- PALB2 (partner and localizer of BRCA2): major susceptibility factor, PMID:35762214
- TBXT (T-box transcription factor T): major susceptibility factor, PMID:19801981 PMID:23064415
- BRCA2 (BRCA2 DNA repair associated): major susceptibility factor, PMID:35762214
